Phenotype: Deficient excision of UV-induced pyrimidine dimers in DNA
Species: Homo sapiens
Database: Human Phenotype Ontology gene annotations
Identifier: HP:0003213
Parent terms: is a Abnormality of DNA repair

Genes with this phenotype in their diseases (5):
- ERCC4 (ERCC excision repair 4, endonuclease catalytic subunit): xeroderma pigmentosum group F (OMIM:278760)
- FANCA (FA complementation group A): Fanconi anemia complementation group A (OMIM:227650)
- FANCC (FA complementation group C): Fanconi anemia complementation group C (OMIM:227645)
- FANCD2 (FA complementation group D2): Fanconi anemia complementation group D2 (OMIM:227646)
- FANCE (FA complementation group E): Fanconi anemia complementation group E (OMIM:600901)
